# prostaglandin-endoperoxide synthase activity

Organism: Mus musculus
Source: Gene Ontology annotations
Aspect: molecular function
Evidence codes: EXP inferred from experiment; IBA biological aspect of ancestor; IDA direct assay; IEA electronic annotation; ISO sequence orthology; ISS sequence or structural similarity

Catalysis of the reaction: (5Z,8Z,11Z,14Z)-eicosatetraenoate + AH2 + 2 O2 = A + H2O + prostaglandin H2.

Genes annotated directly (3):
- Cthrc1 (collagen triple helix repeat containing 1): enables, IBA
- Ptgs1 (prostaglandin-endoperoxide synthase 1): enables, IDA PMID:8914934; IEA; ISS; IBA; 1 more
- Ptgs2 (prostaglandin-endoperoxide synthase 2): enables, IDA PMID:12925531; IDA (occurs in endoplasmic reticulum lumen) PMID:1339449; IDA PMID:1419907; EXP PMID:20463020; 6 more

Identifier: GO:0004666
Parent terms: is a oxidoreductase activity, acting on paired donors, with incorporation or reduction of molecular oxygen
